Organism: Homo sapiens
Source: Harmonizome dataset CTD Gene-Chemical Interactions
Set type: chemical
Association: gene-chemical associations by manual literature curation
Measurement: association by literature curation

Genes (45):
CYP3A7, SIRT1, CYP3A4, HSD17B2, GPD1, TXNIP, SRC, ABCG8, CAT, BAX, XDH, G6PD, PRL, SULT1E1, BCL2, KL, CYP7B1, CDKN2A, KLK3, ESR1, CDKN1A, CYP1A1, HSD17B1, SULT2A1, SRD5A1,
IGFBP3, STS, RB1, SLC22A8, ACOX1, BCL2L1, EPO, CYP3A5, CYP17A1, HSD3B1, CYP1B1, PPARA, ESR2, CYP19A1, AR, SULT2B1, ABCG5, HSD17B12, HMGCR, HSD17B4

Set: Dehydroepiandrosterone
An androstanoid that is androst-5-ene substituted by an beta-hydroxy group at position 3 and an oxo group at position 17. It is a naturally occurring steroid hormone produced by the adrenal glands. (Chemical Entities of Biological Interest Ontology, CHEBI_28689)
Link: http://ctdbase.org/detail.go?type=chem&acc=D003687
